mmu-miR-1894-5p
Mus musculus, DIANA-TarBase v9

Targets supported by HITS-CLIP (2):
- Tardbp (TAR DNA binding protein)
- Sfpq (splicing factor proline/glutamine rich (polypyrimidine tract binding protein associated))
